# nifedipine

Organism: Rattus norvegicus
Source: DrugCentral

Targets (7):
- Abcb11 (ATP binding cassette subfamily B member 11): pIC50 4.34; transporter
- Adora1 (adenosine A1 receptor): pKi 5.54; gpcr
- Adora2a (adenosine A2a receptor): pKi 4.74; gpcr
- Cacna1c (calcium voltage-gated channel subunit alpha1 C): pKi 8.46; ion channel
- Cacna1d (calcium voltage-gated channel subunit alpha1 D): pKi 8.92; ion channel
- Cacna1s (calcium voltage-gated channel subunit alpha1 S): pKi 8.33; ion channel
- Kcna2 (potassium voltage-gated channel subfamily A member 2): blocker; pKd 4.7; ion channel
